ichthyosis, congenital, autosomal recessive 13
Homo sapiens, GenCC gene-disease validity submissions

Identifier: MONDO:0033092

Genes (1):
- SDR9C7 (short chain dehydrogenase/reductase family 9C member 7): strong (autosomal recessive, Genomics England PanelApp); strong (autosomal recessive, Labcorp Genetics (formerly Invitae)) PMID:28112794 PMID:28173123; strong (autosomal recessive, PanelApp Australia) PMID:28173123 PMID:28369735; moderate (autosomal recessive, G2P) PMID:28173123
